Phenotype: increased interscapular fat pad weight
Species: Mus musculus
Database: Mouse Genome Informatics, Mammalian Phenotype annotations of single-gene genotypes
Description: greater than average weight of the encapsulated adipose tissue located between the scapulae
Identifier: MP:0009294
Synonyms: increased interscapular fat depot weight
Parent terms: is a abnormal interscapular fat pad morphology

Genes whose perturbation gives this phenotype (7):
- Brd2 (bromodomain containing 2): Brd2<Gt(RRT234)Byg>/Brd2<+> PMID:19883376
- Ghr (growth hormone receptor): Ghr<tm1Jjk>/Ghr<tm1Jjk> PMID:16174655
- Gnas (GNAS complex locus): Gnas<tm4Lsw>/Gnas<+> PMID:15883378; Gnas<tm1Lsw>/Gnas<+> PMID:10712433
- Hdc (histidine decarboxylase): Hdc<tm1Nagy>/Hdc<tm1Nagy> PMID:12960041
- Lep (leptin): Lep<ob>/Lep<ob> PMID:25144618; Lep<ob>/Lep<ob> PMID:7815168
- Pnpla2 (patatin-like phospholipase domain containing 2): Pnpla2<tm1Rze>/Pnpla2<tm1Rze> PMID:16675698
- Pparg (peroxisome proliferator activated receptor gamma): Pparg<tm2(tTA)Yba>/Pparg<+> PMID:17921248
